POU4F1 (POU class 4 homeobox 1)
Homo sapiens, ChEA3 tissue library, adipose

Content: genes co-expressed with the factor in samples of this tissue

Co-expressed genes (300):
HS6ST2 NOTUM ADGRA1 SHD CHRND SCN5A DOK7 OTOF TNNI1 PAX7 C1QL4 MYO18B MEGF10 SYNPO2L UTS2R CACNG1 HJV MYBPH MYH3 MYL11 ACTC1 MYMK SMYD1 MYOD1 GREP1
STYXL2 VASH2 RPL7P3 SCT CHRNA1 TRIM54 SMPX SOX8 RAPSN TNNT2 PRKAG3 CACNA1S DUSP13B C6orf15 SRL KREMEN2 KLHL41 ACTN2 TNNC1 FOLR1 MYBPC2 SSTR5 MYF5 EN2 COX6A2
PRR32 UNC45B KISS1 VGLL2 FNDC5 CAV3 SBK2 ARPP21 PCDH8 CEACAM16 CAVIN4 FGFR4 HSPB3 MYL4 LZTS1 SRPK3 RAB15 ITGB6 KLHL40 CHRNG PACSIN1 CACNG4 RP11-766F14.2 KCNH2 LCE3A
CERS1 TAS1R1 FOXO6 RYR1 KRT81 ASB5 WNT10A GPC2 STRA6 HTR3E DLK1 PPFIA4 XIRP1 FITM1 MAGEC1 VANGL2 PITX3 SGCA AGTR2 LHX1 COL26A1 XAGE1A ENO3 FXYD4 GAGE1
KCNK17 CDH15 CACNG6 MYL1 PRSS56 STAC3 CICP11 KRT80 TNNT1 CSDC2 CHRNB1 ENPP7 RP4-614C10.4 MAGEA2 PIEZO2 CCDC185 FAM133A KRT86 RP11-799D4.1 NKX2-4 NLRP4 CTD-2195M15.1 MEX3A KCNF1 MAGEA10
CT45A5 HSPA5 FBXL21P RP11-134G8.2 EEF1A2 IGLON5 OR10H5 SAGE1 HYOU1 NR1H4 ETV4 RP11-402P6.12 PASD1 VENTXP5 CYP2S1 MRPL45P1 MAGEC3 PRDM13 KCNH3 SDK2 TP53TG3C RP11-341D18.2 HS6ST3 CIMIP2C CT45A10
MAGEA11 CFAP77 HOMER2P1 MCIDAS NEU2 TPTE RCAN1 MAGEA3 RIIAD1 MAGEA2B CSAG1 L1CAM PRAME CCNA1 CACNG7 MAGEA1 CSAG4 MAGEA12 CD44 TRIM55 UGT3A2 TERT PLEKHG4B NALF2 TUFMP1
TMEM82 CSAG2 RP11-305F5.2 MAGEC2 IGHVII-44-2 ASH2LP1 SSTR4 KCNK9 PPM1E SLC27A6 MAGEA6 TYRP1 CELSR1 GAGE12F GAGE12G PAGE1 TACR3 DRD2 INS-IGF2 AC133551.1 MSGN1 SSX6P EFNA2 KCNC1 NEUROG2
MYOM3 IGSF3 C1orf105 FAM8A2P FOXR2 MMP11 DSCR8 XAGE1B GABRA2 CTD-2134P3.2 GAGE12C GAGE12D NMRK2 DGAT2L7P CT83 INAVA CXorf49 CXorf49B TMSB15A BAZ1B MAGEA4 SPMAP2 TEX13C CT45A1 DSCR4
GAGE2A RP11-540B6.2 RP11-408E5.4 TSPY5P TMEM108 OR52E6 HCN2 PALM3 CYP26A1 MDK HSPA9 FZD9 IGHV7-40 NECTIN1 NF1P10 CH17-53B9.2 NKX2-6 MEIOB IGHVII-33-1 DNAH2 PROB1 CT45A3 TAS2R38 NEFH ERFE
BAGE2 HERC2P10 TMEM63C NXF2B GAGE2E CALR4P CCNJL ST8SIA2 TOX2 RP11-215A19.2 NXF2 MSTN ELAVL2 MAGEA5P GAGE13 CH507-42P11.2 INHBE CACNB1 RP11-570J4.1 KCNA10 CFHR4 GALNT9 TRPA1 CNPY1 MAP3K9
FOXRED2 APOBEC3F RP11-462H3.2 B4GALNT3 SERPINA11 ABCC4 IGSF23 PKM IGHV3-41 HTR7 CDK5R2 CH17-60O17.1 PDIA4 DLL3 FAM169A MGAT5B IGHV3-47 CCDC33 TPRX1P1 DUSP15 C1QL1 CRABP1 ARNT2 TFAP2A CRMP1
